# guanine salvage

Organism: Caenorhabditis elegans
Source: Gene Ontology annotations
Aspect: biological process
Evidence codes: IBA biological aspect of ancestor

Any process that generates guanine, 2-amino-6-hydroxypurine, from derivatives of it without de novo synthesis.

Genes annotated directly (1):
- hprt-1 (Hypoxanthine phosphoribosyltransferase): involved in, IBA

Identifier: GO:0006178
Parent terms: is a purine nucleobase salvage; is a guanine biosynthetic process
